Organism: Mus musculus
Source: Rat Genome Database disease ontology annotations
Evidence codes: IAGP association of genotype and phenotype; ISO sequence orthology

Genes annotated directly (47):
- Kcnh1 (potassium voltage-gated channel, subfamily H (eag-related), member 1): ISO from ClinVar PMID:25741868
- Pcdh19 (protocadherin 19): ISO from ClinVar PMID:25741868
- Sptan1 (spectrin alpha, non-erythrocytic 1): ISO from ClinVar PMID:16199547; ISO from ClinVar PMID:25640679
- Sec24c (SEC24 homolog C, COPII coat complex component): ISO from ClinVar PMID:25741868
- Hecw2 (HECT, C2 and WW domain containing E3 ubiquitin protein ligase 2): ISO from ClinVar PMID:25741868
- Chd2 (chromodomain helicase DNA binding protein 2): ISO from ClinVar
- Cacna1a (calcium channel, voltage-dependent, P/Q type, alpha 1A subunit): ISO from ClinVar PMID:25741868
- Scn8a (sodium channel, voltage-gated, type VIII, alpha): ISO from ClinVar PMID:12374766; ISO from ClinVar PMID:16199547
- Atp1a2 (ATPase, Na+/K+ transporting, alpha 2 polypeptide): ISO from ClinVar PMID:25741868
- Hcn1 (hyperpolarization activated cyclic nucleotide gated potassium channel 1): ISO from ClinVar PMID:25640679
- St3gal3 (ST3 beta-galactoside alpha-2,3-sialyltransferase 3): ISO from ClinVar PMID:16199547
- Snap25 (synaptosomal-associated protein 25): ISO from ClinVar PMID:25741868
- Alg13 (asparagine-linked glycosylation 13): ISO from ClinVar PMID:25741868
- Kcnh5 (potassium voltage-gated channel, subfamily H (eag-related), member 5): ISO from ClinVar PMID:28492532
- Cux2 (cut-like homeobox 2): ISO from ClinVar PMID:25741868
- Gnao1 (guanine nucleotide binding protein, alpha O): ISO from ClinVar PMID:10419452; ISO from ClinVar PMID:25640679
- Slc32a1 (solute carrier family 32 (GABA vesicular transporter), member 1): ISO from ClinVar PMID:25741868
- Cacna2d2 (calcium channel, voltage-dependent, alpha 2/delta subunit 2): ISO from ClinVar PMID:16199547
- Scn2a (sodium channel, voltage-gated, type II, alpha): ISO from ClinVar PMID:20371507
- Ryr3 (ryanodine receptor 3): ISO from ClinVar PMID:25741868
- Scn1a (sodium channel, voltage-gated, type I, alpha): ISO from ClinVar PMID:10486327; ISO from ClinVar PMID:14738421; ISO from ClinVar PMID:27864847; 3 more
- Slc25a22 (solute carrier family 25 (mitochondrial carrier, glutamate), member 22): ISO from ClinVar PMID:15592994
- Kcna3 (potassium voltage-gated channel, shaker-related subfamily, member 3): ISO from ClinVar PMID:25741868
- Kcnb1 (potassium voltage gated channel, Shab-related subfamily, member 1): ISO from ClinVar PMID:25741868
- Ano4 (anoctamin 4): ISO from ClinVar PMID:25741868
- Scn3a (sodium channel, voltage-gated, type III, alpha): ISO from ClinVar PMID:10051516
- Szt2 (SZT2 subunit of KICSTOR complex): ISO from ClinVar PMID:25741868
- Grin2b (glutamate receptor, ionotropic, NMDA2B (epsilon 2)): ISO from ClinVar PMID:25741868
- Dnm1 (dynamin 1): ISO from ClinVar PMID:20428113
- Stxbp1 (syntaxin binding protein 1): ISO from ClinVar PMID:16199547
- Slc12a5 (solute carrier family 12, member 5): ISO from ClinVar PMID:25741868
- Itpa (inosine triphosphatase (nucleoside triphosphate pyrophosphatase)): ISO from ClinVar PMID:26224535
- Mast3 (microtubule associated serine/threonine kinase 3): ISO from ClinVar PMID:25741868
- Cacna1e (calcium channel, voltage-dependent, R type, alpha 1E subunit): ISO from ClinVar PMID:17660294
- Csnk2b (casein kinase 2, beta polypeptide): ISO from ClinVar PMID:25741868
- Chd1 (chromodomain helicase DNA binding protein 1): ISO from ClinVar PMID:25741868
- Chrna2 (cholinergic receptor nicotinic alpha 2 subunit): ISO from ClinVar PMID:25741868
- Arhgef15 (Rho guanine nucleotide exchange factor 15): ISO from ClinVar PMID:16199547; ISO from ClinVar PMID:25741868
- Tnk2 (tyrosine kinase, non-receptor, 2): ISO from ClinVar PMID:25741868
- Kcnc1 (potassium voltage gated channel, Shaw-related subfamily, member 1): IAGP from MouseDO; ISO from ClinVar PMID:25741868
- Atp2b2 (ATPase, Ca++ transporting, plasma membrane 2): ISO from ClinVar PMID:25741868
- Gria3 (glutamate receptor, ionotropic, AMPA3 (alpha 3)): ISO from ClinVar PMID:25741868
- Ppt1 (palmitoyl-protein thioesterase 1): ISO from ClinVar PMID:10191109
- Ptpn23 (protein tyrosine phosphatase, non-receptor type 23): ISO from ClinVar PMID:25741868
- Kcnc2 (potassium voltage gated channel, Shaw-related subfamily, member 2): ISO from ClinVar
- Kcnq2 (potassium voltage-gated channel, subfamily Q, member 2): ISO from ClinVar PMID:10363917; ISO from ClinVar PMID:10482260; ISO from ClinVar PMID:14534157
- Pigq (phosphatidylinositol glycan anchor biosynthesis, class Q): ISO from ClinVar PMID:25741868

Further genes annotated to more specific terms (198):
Lhx2, Man1b1, Slc13a5, Rabl6, Traf2, Frrs1l, Mkks, Scn9a, Wdfy3, Ugdh, Kcnt2, Ap2m1, Kcna2, Necap1, Edf1, Ap3b2, Sapcd2, Xpo1, Lamp5, Mdh2, Arx, Ctnnd2, Ep300, Lcn15, Plcb4,
Nrxn2, Aars1, Syngap1, Hid1, Ctr9, Napb, Scaf4, Ptpn4, Depdc5, Ywhag, Gad1, Rhobtb2, Tmem63b, Islr2, Nprl3, Pnpla8, Plcb1, Nusap1, Rnf13, Aldh1b1, Smc1a, Pnkp, Mbd5, Pars2, Gabrb2,
Nrxn1, Fbxo28, Ccdc183, Tbc1d24, Mapk8ip3, Atp6v0a1, Snapc4, Cntn2, Mdh1, Dalrd3, Npdc1, Cacna1c, Tor4a, Grin2a, Gabrg2, Cplx1, Pacs2, Guf1, Fut7, Bax, Gls, Pigb, Gabra5, Kmt2c, Fgf12,
Gabbr2, Tert, Clcn3, Gabra2, Atp6v1a, Ank2, Med27, Cnpy3, Pigs, Chd8, Sash1, Ssxb5, Ugp2, Il6st, Ppp3ca, Snf8, Nr4a2, Wwox, Reps2, Snx27, Cyfip2, Gm26316, Jag1, Ythdf3, Ntrk2,
Grin2d, Eef1a2, Irf3, Ptgds, Egfl7, Ufsp2, Zfp292, Aspm, Trak1, Actl6b, Adam22, Mecp2, Snhg7, Opa1, Ank3, Phpt1, Grin1, Cacna2d1, Cfap96, Arv1, Smap1, Gabrb1, Gabra1, Sv2a, Cdkl5,
Glul, Csde1, Nsf, Nsun6, Synj1, Slc38a3, Cdh1, Piga, Arhgef9, Cul3, Ankef1, Cacng2, Kcnt1, Tmx4, Tmem141, Uba5, Fbxw5, Shank1, Nipbl, Mir126a, Tmem250, Epb41l1, Lcn12, Gabrb3, Yy1,
Dyrk1a, Scn1b, Hnrnpu, Dennd5a, Neurod2, Cdk19, Slc1a2, Brsk2, Shank2, Pigp, Ppp2r1a, Slc35a2, Trnt1, Cnot1, Lcn8, Dock7, Clic3, Dmxl2, Atp1a3, Mamdc4, Tcf7l2, Champ1, Slc25a12, Dpp6, Phactr1,
Pak5, Celf2, Zp2, Lgi1, Dpp7, Fgf13, Taf1c, Lonp1, Mdga2, Fzr1, Sik1, Hao1, Wdr47, Baiap2, Nudt2, Cad, Slc6a1, Slx4ip, Nckap1, Got2, Lcn6, Gigyf1, Cnot3

Disease: developmental and epileptic encephalopathy
An electroclinical syndrome characterized by epileptiform activity and at least one other pathology that together contribute to cognitive and behavioral impairments including developmental delay or regression with onset anywhere from birth to adulthood.
Identifier: DOID:0112202
Parent terms: is a electroclinical syndrome
Child terms with annotated genes: developmental and epileptic encephalopathy 111 (1); developmental and epileptic encephalopathy 112 (1); developmental and epileptic encephalopathy 113 (1); developmental and epileptic encephalopathy 114 (1); developmental and epileptic encephalopathy 115 (1); developmental and epileptic encephalopathy 119 (1); developmental and epileptic encephalopathy 120 (1); developmental and epileptic encephalopathy 121 (1); developmental and epileptic encephalopathy 122 (1); developmental and epileptic encephalopathy 9 (2); developmental and epileptic encephalopathy 118 (1); congenital disorder of glycosylation type IIm (2); developmental and epileptic encephalopathy 64 (2); developmental and epileptic encephalopathy 31B (1); developmental and epileptic encephalopathy 96 (1); developmental and epileptic encephalopathy 109 (1); developmental and epileptic encephalopathy 6B (1); developmental and epileptic encephalopathy 85 (1); developmental and epileptic encephalopathy 90 (1); developmental and epileptic encephalopathy 95 (1); developmental and epileptic encephalopathy 97 (1); developmental and epileptic encephalopathy 98 (1); developmental and epileptic encephalopathy 99 (1); developmental and epileptic encephalopathy 100 (1); developmental and epileptic encephalopathy 101 (1); developmental and epileptic encephalopathy 102 (1); developmental and epileptic encephalopathy 103 (1); developmental and epileptic encephalopathy 104 (1); developmental and epileptic encephalopathy 105 (1); developmental and epileptic encephalopathy 106 (1); developmental and epileptic encephalopathy 107 (1); developmental and epileptic encephalopathy 108 (1); developmental and epileptic encephalopathy 110 (1); developmental and epileptic encephalopathy 116 (2); multiple congenital anomalies-hypotonia-seizures syndrome 2 (1); developmental and epileptic encephalopathy 8 (1); developmental and epileptic encephalopathy 56 (1); developmental and epileptic encephalopathy 55 (1); developmental and epileptic encephalopathy 57 (2); developmental and epileptic encephalopathy 58 (1); developmental and epileptic encephalopathy 59 (1); developmental and epileptic encephalopathy 39 (1); developmental and epileptic encephalopathy 18 (3); developmental and epileptic encephalopathy 15 (1); developmental and epileptic encephalopathy 23 (1); developmental and epileptic encephalopathy 32 (1); developmental and epileptic encephalopathy 38 (1); developmental and epileptic encephalopathy 54 (3); developmental and epileptic encephalopathy 50 (1); developmental and epileptic encephalopathy 62 (1); developmental and epileptic encephalopathy 11 (50); Dravet syndrome (6); developmental and epileptic encephalopathy 44 (1); developmental and epileptic encephalopathy 47 (1); developmental and epileptic encephalopathy 63 (1); developmental and epileptic encephalopathy 40 (1); developmental and epileptic encephalopathy 45 (1); developmental and epileptic encephalopathy 24 (1); developmental and epileptic encephalopathy 65 (1); developmental and epileptic encephalopathy 19 (1)
